Organism: Homo sapiens
Source: DSigDB
Evidence: approved drug, ChEMBL activity

Targets (1):
- EHMT2 (euchromatic histone lysine methyltransferase 2): Potency 8912.5 nM; Potency 12589.3 nM

Compound: methazolamide
